Organism: Sus scrofa
Source: Gene Ontology annotations
Aspect: biological process
Evidence codes: IMP mutant phenotype; ISS sequence or structural similarity

Genes annotated directly (2):
- IL4 (interleukin 4): involved in, IMP (has input FOXO1) PMID:24280217
- TRPV4 (transient receptor potential cation channel subfamily V member 4): involved in, IMP (occurs in choroid plexus epithelial cell) PMID:25681460

Genes annotated directly: involved in, ISS (6):
- C3 (complement C3)
- MT3 (metallothionein 3)
- PPIA (peptidylprolyl isomerase A)
- RACK1 (receptor for activated C kinase 1)
- THPO (thrombopoietin)
- VEGFA (vascular endothelial growth factor A)

Further genes annotated to more specific terms (7):
- JAK2 (Janus kinase 2)
- LEP (leptin)
- CASS4 (Cas scaffold protein family member 4)
- PIK3R5 (phosphoinositide-3-kinase regulatory subunit 5)
- IL15 (interleukin 15)
- FGF1 (fibroblast growth factor 1)
- ADCYAP1 (adenylate cyclase activating polypeptide 1)

GO term: positive regulation of protein phosphorylation
Any process that activates or increases the frequency, rate or extent of addition of phosphate groups to amino acids within a protein.
Identifier: GO:0001934
Synonyms: positive regulation of protein amino acid phosphorylation; up regulation of protein amino acid phosphorylation; up-regulation of protein amino acid phosphorylation; upregulation of protein amino acid phosphorylation
Parent terms: is a regulation of protein phosphorylation; is a positive regulation of protein modification process; is a positive regulation of phosphorylation
Regulates: positively regulates protein phosphorylation
Child terms with annotated genes: positive regulation of protein kinase activity (9); positive regulation of peptidyl-tyrosine phosphorylation (4)
